Zfp384
Mus musculus, miEAA, TransmiR Transcription factors precursor

microRNAs (375):
mmu-mir-466c-1, mmu-mir-1934, mmu-mir-7680, mmu-mir-684-2, mmu-mir-6930, mmu-mir-20a, mmu-mir-466f-2, mmu-mir-7669, mmu-mir-466f-1, mmu-mir-669a-1, mmu-mir-669e, mmu-mir-6959, mmu-mir-1892, mmu-mir-214, mmu-mir-19b-1, mmu-mir-7070, mmu-mir-7054, mmu-mir-466n, mmu-mir-1964, mmu-mir-1195, mmu-mir-6769b, mmu-mir-8090, mmu-mir-6244, mmu-mir-669o, mmu-mir-6973a,
mmu-mir-8111, mmu-mir-467a-8, mmu-mir-688, mmu-mir-297c, mmu-mir-467a-3, mmu-mir-669a-5, mmu-mir-7027, mmu-mir-6962, mmu-mir-8108, mmu-mir-6418, mmu-mir-12191, mmu-mir-669a-7, mmu-mir-1947, mmu-mir-669h, mmu-mir-128-1, mmu-mir-8107, mmu-mir-7653, mmu-mir-6946, mmu-mir-3062, mmu-mir-466b-2, mmu-mir-5621, mmu-mir-466d, mmu-mir-669c, mmu-mir-6936, mmu-mir-148b,
mmu-mir-12180, mmu-mir-7117, mmu-mir-7000, mmu-mir-6925, mmu-mir-15b, mmu-mir-700, mmu-mir-129b, mmu-mir-1258, mmu-mir-29c, mmu-mir-5623, mmu-mir-692-1, mmu-mir-7007, mmu-mir-5104, mmu-mir-1956, mmu-mir-692-3, mmu-mir-7687, mmu-mir-7676-1, mmu-mir-7042, mmu-mir-297b, mmu-mir-503, mmu-mir-1938, mmu-mir-6928, mmu-mir-6924, mmu-mir-3473g, mmu-mir-362,
mmu-mir-615, mmu-mir-466m, mmu-mir-467a-4, mmu-mir-10b, mmu-mir-697, mmu-mir-6978, mmu-mir-126b, mmu-mir-7665, mmu-mir-6905, mmu-mir-24-1, mmu-mir-6921, mmu-mir-7009, mmu-mir-7023, mmu-mir-3091, mmu-mir-367, mmu-mir-466c-3, mmu-mir-467a-5, mmu-mir-6896, mmu-mir-101a, mmu-mir-1903, mmu-mir-7057, mmu-mir-7646, mmu-mir-5113, mmu-mir-7661, mmu-mir-3079,
mmu-mir-19a, mmu-mir-8119, mmu-mir-6414, mmu-mir-12187, mmu-mir-302c, mmu-mir-669a-8, mmu-mir-331, mmu-mir-6236, mmu-mir-5125, mmu-mir-467c, mmu-mir-151, mmu-mir-466b-3, mmu-mir-6983, mmu-mir-129-2, mmu-mir-152, mmu-mir-3967, mmu-mir-6958, mmu-mir-7083, mmu-mir-5618, mmu-mir-3965, mmu-mir-6955, mmu-mir-669m-2, mmu-mir-466b-7, mmu-mir-185, mmu-mir-721,
mmu-mir-188, mmu-mir-6241, mmu-mir-125b-1, mmu-mir-7212, mmu-mir-322, mmu-mir-1192, mmu-mir-467b, mmu-mir-467a-7, mmu-mir-466g, mmu-mir-92a-1, mmu-mir-12201, mmu-mir-15a, mmu-mir-702, mmu-mir-677, mmu-mir-12184, mmu-mir-7116, mmu-mir-491, mmu-mir-8098, mmu-mir-7081, mmu-mir-6994, mmu-mir-467e, mmu-mir-6910, mmu-mir-669a-9, mmu-mir-302b, mmu-mir-7075,
mmu-mir-100, mmu-mir-6992, mmu-mir-199a-2, mmu-mir-7115, mmu-mir-466l, mmu-mir-1907, mmu-mir-106a, mmu-mir-3473d, mmu-mir-5103, mmu-mir-3473f, mmu-mir-16-2, mmu-mir-8105, mmu-mir-6409, mmu-mir-466c-2, mmu-mir-6932, mmu-mir-6915, mmu-mir-7650, mmu-mir-3063, mmu-mir-5627, mmu-mir-302a, mmu-mir-8093, mmu-mir-3058, mmu-mir-8103, mmu-mir-6944, mmu-mir-146b,
mmu-mir-20b, mmu-mir-27b, mmu-mir-140, mmu-mir-669f, mmu-mir-706, mmu-mir-669a-12, mmu-mir-3083b, mmu-mir-7040, mmu-mir-466h, mmu-mir-3473e, mmu-mir-3112, mmu-mir-7237, mmu-mir-92a-2, mmu-mir-16-1, mmu-mir-1966, mmu-mir-669l, mmu-mir-1945, mmu-mir-466b-8, mmu-mir-466b-6, mmu-mir-467a-2, mmu-mir-935, mmu-mir-141, mmu-mir-99b, mmu-mir-125a, mmu-mir-103-2,
mmu-mir-7012, mmu-mir-7019, mmu-mir-6997, mmu-mir-669m-1, mmu-mir-12188, mmu-mir-18a, mmu-mir-5129, mmu-mir-6897, mmu-mir-467a-6, mmu-mir-6399, mmu-mir-7655, mmu-mir-6942, mmu-mir-670, mmu-mir-467d, mmu-mir-652, mmu-mir-297a-3, mmu-mir-12197, mmu-mir-6367, mmu-mir-1271, mmu-mir-1946a, mmu-mir-7668, mmu-mir-7011, mmu-mir-24-2, mmu-mir-101c, mmu-mir-3470a,
mmu-mir-467a-1, mmu-mir-7010, mmu-mir-7659, mmu-mir-7082, mmu-mir-1199, mmu-mir-6541, mmu-mir-694, mmu-mir-466b-5, mmu-mir-195a, mmu-mir-7004, mmu-mir-497a, mmu-mir-6903, mmu-mir-669k, mmu-mir-6398, mmu-mir-669a-11, mmu-mir-466b-4, mmu-mir-19b-2, mmu-let-7g, mmu-mir-3572, mmu-mir-3535, mmu-mir-6906, mmu-mir-6917, mmu-mir-6931, mmu-mir-467a-9, mmu-mir-1955,
mmu-mir-501, mmu-mir-669j, mmu-mir-297a-4, mmu-mir-6966, mmu-mir-466o, mmu-mir-363, mmu-mir-7216, mmu-mir-467a-10, mmu-mir-17, mmu-mir-5124a, mmu-mir-7002, mmu-mir-6907, mmu-mir-5118, mmu-mir-29b-2, mmu-mir-3084-1, mmu-mir-1928, mmu-mir-297a-2, mmu-mir-6993, mmu-mir-7119, mmu-mir-378a, mmu-mir-3108, mmu-mir-6376, mmu-mir-23b, mmu-mir-7670, mmu-mir-669p-1,
mmu-mir-3098, mmu-let-7a-2, mmu-mir-669b, mmu-mir-486a, mmu-mir-200c, mmu-mir-692-2, mmu-mir-466e, mmu-mir-6922, mmu-mir-466f-3, mmu-mir-5135, mmu-mir-690, mmu-mir-1198, mmu-mir-9-2, mmu-mir-6939, mmu-mir-340, mmu-mir-1970c, mmu-mir-6960, mmu-mir-7059, mmu-mir-7032, mmu-mir-664, mmu-mir-6914, mmu-mir-6956, mmu-mir-1982, mmu-mir-669i, mmu-mir-7055,
mmu-mir-7060, mmu-mir-8118, mmu-mir-6947, mmu-mir-669d, mmu-mir-6986, mmu-let-7e, mmu-mir-130c, mmu-mir-8095, mmu-mir-339, mmu-mir-12193, mmu-mir-1927, mmu-mir-302d, mmu-mir-27a, mmu-mir-3057, mmu-mir-669a-3, mmu-mir-701, mmu-mir-3064, mmu-mir-1896, mmu-mir-1900, mmu-mir-7658, mmu-mir-7038, mmu-mir-6918, mmu-mir-7089, mmu-mir-669a-6, mmu-mir-669p-2,
mmu-mir-149, mmu-mir-466b-1, mmu-mir-669a-4, mmu-mir-196a-2, mmu-mir-7080, mmu-mir-12206, mmu-mir-532, mmu-mir-6920, mmu-mir-804, mmu-mir-669a-10, mmu-mir-7073, mmu-mir-6998, mmu-mir-8100, mmu-mir-6967-1, mmu-mir-12186, mmu-mir-12196, mmu-mir-500, mmu-mir-669g, mmu-mir-5622, mmu-mir-6948, mmu-mir-669n, mmu-mir-207, mmu-mir-351, mmu-mir-6913, mmu-mir-1931,
mmu-mir-1893, mmu-mir-3109, mmu-mir-8092, mmu-mir-3110, mmu-mir-6387, mmu-mir-466a, mmu-mir-18b, mmu-mir-6911, mmu-mir-669a-2, mmu-mir-23a, mmu-mir-6360, mmu-mir-6988, mmu-mir-5122, mmu-mir-7013, mmu-mir-466p, mmu-mir-12194, mmu-mir-7b, mmu-mir-3104, mmu-mir-3078, mmu-mir-6991, mmu-mir-7031, mmu-mir-124-1, mmu-mir-5620, mmu-mir-155, mmu-mir-669d-2
